Organism: Homo sapiens
Source: Human Protein Atlas

Genes (6):
FCGR1A, FCGR2A, FCGR2B, FCGR3A, FCGR3B, FCGRT

Gene class: IgG-binding protein
